SERBP1 K562
Homo sapiens, ENCODE eCLIP, as collected in the RBP Gene Set Collection v1.0

Content: genes whose RNA carries reproducible eCLIP peaks of the protein in the named cell line

Bound RNAs (91):
- ACTB (actin beta)
- ADNP (activity dependent neuroprotector homeobox)
- ALDOA (aldolase, fructose-bisphosphate A)
- ANP32B (acidic nuclear phosphoprotein 32 family member B)
- ATG16L1 (autophagy related 16 like 1)
- ATP5F1D (ATP synthase F1 subunit delta)
- ATP6V0E1 (ATPase H+ transporting V0 subunit e1)
- BCR (BCR activator of RhoGEF and GTPase)
- CD81 (CD81 molecule)
- CDT1 (chromatin licensing and DNA replication factor 1)
- COX5A (cytochrome c oxidase subunit 5A)
- CRKL (CRK like proto-oncogene, adaptor protein)
- CSNK2A2 (casein kinase 2 alpha 2)
- DAGLB (diacylglycerol lipase beta)
- DANCR (differentiation antagonizing non-protein coding RNA)
- EEF2 (eukaryotic translation elongation factor 2)
- EIF1 (eukaryotic translation initiation factor 1)
- EIF4A1 (eukaryotic translation initiation factor 4A1)
- ELOVL5 (ELOVL fatty acid elongase 5)
- ENO1 (enolase 1)
- FAM178B (family with sequence similarity 178 member B)
- FASN (fatty acid synthase)
- FTH1 (ferritin heavy chain 1)
- FTL (ferritin light chain)
- GMPR (guanosine monophosphate reductase)
- H1-2 (H1.2 linker histone, cluster member)
- HBE1 (hemoglobin subunit epsilon 1)
- HBG2 (hemoglobin subunit gamma 2)
- HBM (hemoglobin subunit mu)
- HBZ (hemoglobin subunit zeta)
- HDGF (heparin binding growth factor)
- HMGA1 (high mobility group AT-hook 1)
- HMGN2 (high mobility group nucleosomal binding domain 2)
- HSPB1 (heat shock protein family B (small) member 1)
- IGF2 (insulin like growth factor 2)
- INS-IGF2 (INS-IGF2 readthrough)
- KDELR2 (KDEL endoplasmic reticulum protein retention receptor 2)
- KHDRBS1 (KH RNA binding domain containing, signal transduction associated 1)
- KHSRP (KH-type splicing regulatory protein)
- KPNA4 (karyopherin subunit alpha 4)
- MAZ (MYC associated zinc finger protein)
- MDH2 (malate dehydrogenase 2)
- MIR3667HG (MIR3667 host gene)
- MIR4449 (microRNA 4449)
- NCAPD2 (non-SMC condensin I complex subunit D2)
- NME1-NME2 (NME1-NME2 readthrough)
- NME2 (NME/NM23 nucleoside diphosphate kinase 2)
- OVOL2 (ovo like zinc finger 2)
- PABPC1 (poly(A) binding protein cytoplasmic 1)
- PCBP1 (poly(rC) binding protein 1)
- PCBP2 (poly(rC) binding protein 2)
- PHB2 (prohibitin 2)
- PIM1 (Pim-1 proto-oncogene, serine/threonine kinase)
- PPDPF (pancreatic progenitor cell differentiation and proliferation factor)
- PTMS (parathymosin)
- PTOV1 (PTOV1 extended AT-hook containing adaptor protein)
- RNF10 (ring finger protein 10)
- RPL18A (ribosomal protein L18a)
- RPL8 (ribosomal protein L8)
- RPLP2 (ribosomal protein lateral stalk subunit P2)
- RTN4 (reticulon 4)
- SCARNA10 (small Cajal body-specific RNA 10)
- SCARNA12 (small Cajal body-specific RNA 12)
- SCARNA2 (small Cajal body-specific RNA 2)
- SCARNA5 (small Cajal body-specific RNA 5)
- SCARNA6 (small Cajal body-specific RNA 6)
- SCARNA7 (small Cajal body-specific RNA 7)
- SENP3-EIF4A1 (SENP3-EIF4A1 readthrough (NMD candidate))
- SET (SET nuclear proto-oncogene)
- SFPQ (splicing factor proline and glutamine rich)
- SLC1A5 (solute carrier family 1 member 5)
- SLC6A8 (solute carrier family 6 member 8)
- SNHG1 (small nucleolar RNA host gene 1)
- SNHG9 (small nucleolar RNA host gene 9)
- SNORA52 (small nucleolar RNA, H/ACA box 52)
- SNORA68 (small nucleolar RNA, H/ACA box 68)
- SNORA74B (small nucleolar RNA, H/ACA box 74B)
- SNORA78 (small nucleolar RNA, H/ACA box 78)
- SNORD10 (small nucleolar RNA, C/D box 10)
- SNORD118 (small nucleolar RNA, C/D box 118)
- SNORD17 (small nucleolar RNA, C/D box 17)
- SNORD22 (small nucleolar RNA, C/D box 22)
- SNRNP70 (small nuclear ribonucleoprotein U1 subunit 70)
- SNX5 (sorting nexin 5)
- SRRM2 (serine/arginine repetitive matrix 2)
- TERC (telomerase RNA component)
- TMEM107 (transmembrane protein 107)
- TPT1 (tumor protein, translationally-controlled 1)
- VEGFB (vascular endothelial growth factor B)
- VIM (vimentin)
- ZFAND3 (zinc finger AN1-type containing 3)
